death receptor binding
Danio rerio, Gene Ontology annotations

Binding to a member of the death receptor (DR) family. The DR family falls within the tumor necrosis factor receptor superfamily and is characterized by a cytoplasmic region of ~80 residues termed the death domain (DD).

Identifier: GO:0005123
Parent terms: is a tumor necrosis factor receptor superfamily binding
Aspect: molecular function
Evidence codes: IBA biological aspect of ancestor

Genes annotated directly (1):
- fadd (Fas associated via death domain): enables, IBA
